# rno00480 Glutathione metabolism

Organism: Rattus norvegicus
Source: miEAA, miRWalk Pathways mature

microRNAs (2):
- rno-miR-290
- rno-miR-292-5p
